Organism: Mus musculus (genes given as human orthologs)
Source: Harmonizome dataset MPO Gene-Phenotype Associations
Set type: phenotype
Association: gene-phenotype associations from phenotyping studies of knockout mice
Measurement: association by various assays depending on phenotype

Genes (4):
CHRNB2, OTX2, PDE6B, CFH

Set: decreased visual acuity
Visual impairment (or vision impairment) is vision loss (of a person) to such a degree as to qualify as an additional support need through a significant limitation of visual capability resulting from either disease, trauma, or congenital or degenerative conditions that cannot be corrected by conventional means, such as refractive correction, medication, or surgery. (Human Phenotype Ontology, HP_0000505)
Link: http://www.informatics.jax.org/searches/Phat.cgi?id=MP:0006149
